Kinase: CDK6 (cyclin dependent kinase 6)
Species: Homo sapiens
Database: KEA3, ARCHS4.coexp library
Content: genes co-expressed with the kinase across public RNA-seq samples

Co-expressed genes (300):
BLM, WDHD1, PDS5A, CANX, DHX9, HNRNPC, NIN, UCK2, NOTCH1, ANKRD28, CHD1, YBX1, SOCS4, UBASH3B, MIB1, MYB, ASPM, NEU3, EIF3A, TPR, PRPF40A, HAUS6, PTAR1, BAHCC1, NFYA,
ZBED3, KPNB1, ARHGEF6, H4C13, NSD2, HNRNPK, TPP2, PDE7A, ESYT2, MTA2, CHD4, RPS6, CD164, SMC5, CEP55, CERKL, CBFB, PDZD8, IKZF1, G3BP1, CAPRIN1, PURB, RANBP2, ILF3, TCF12,
LRRC75A, PRKDC, RFX7, SLFN11, FANCI, CDCA7, SP3, MACROH2A1, RB1, GRK3, USP7, SRSF10, H1-3, LMNB1, MTDH, WAPL, SPCS3, TGFBRAP1, TTF2, PCM1, FAM117A, LRRC58, USP24, SMARCC1, CBFA2T3,
SUPT16H, NAB1, RBBP8, RAD21, ERLIN1, GNA15, STAG1, XPOT, ERG, LMO2, MCM3, NCAPD3, KIF5B, NOLC1, MDN1, INCENP, RBM39, SF3B1, STT3B, AK2, ASCC3, CD1E, RNF169, RCC1, NUDT21,
POLE, RBM15, EXO1, AFF1, CAT, TNPO1, SMG1, ANAPC1, SP1, NUP58, TRIP12, XPO5, MCM5, TRBV6-6, EIF4B, NUFIP2, SYNCRIP, DICER1, HSPD1, FAM111A, GTF2I, SMC4, TARBP1, NRROS, SPINK2,
HNRNPU, CYTL1, REST, ITGA4, KRR1, TMPO, HASPIN, ZFP91, RCC2, MCM4, NFE2, NCAPG2, IMPDH2, PPP4R2, FAM30C, FAM30B, NONO, NCAPD2, SF3B3, HEATR1, TXLNGY, HMGB1, H3C11, MPHOSPH9, RRP1B,
ANKRD17, ABCE1, PTBP3, DTL, LBR, EIF3E, RPL4, NUP205, CHML, KIF11, POLR1A, PM20D2, IKZF2, CHEK1, NPR3, RSL1D1, HSPA8, VANGL1, TFDP2, RLIM, NUP50, STK26, BCLAF1, CKAP5, TRRAP,
PAXBP1, CBX3, CCNT1, NUP153, ATAD2, BRCA2, DEK, CDCA7L, XPO1, GATA2, SATB1, NRIP1, RBM12, BAZ1A, RBM26, ZFP36L2, CDK12, NUCB2, NEK7, SFPQ, TRA2B, EEF1A1, DUT, BRCA1, CHST11,
LEF1, MCM8, DDX21, SRSF2, CNOT1, PCNA, ADA, FUBP1, DOCK2, UTP20, CNTRL, TYMS, U2SURP, ETV6, H2BC5, NOP14, DNAJC9, TOPBP1, RUNX1, OTUD4, THOC1, SERPINB1, E2F3, RIF1, MGA,
RPL5, UHRF1, USP1, FAM133B, RBL1, TFDP1, IPO5, MACF1, NEMP1, TM7SF3, LRPPRC, PRSS57, UGGT1, SRSF1, CMAHP, HCFC1, WDR36, UHRF2, ERBIN, XRCC5, IPO7, HOXA9, MAT2A, AHCTF1, KTN1,
SPN, MBNL1, H2BC7, SSRP1, ATP11B, ATP8B4, ZBED4, PANK3, AGPS, ZNF207, POLQ, RAG2, KIFC1, DHX15, LDLRAD4, CD1B, MCM10, MCM6, MCM7, GFI1, ATAD5, MYO7B, VAV3, TASOR2, SERBP1,
CD34, MED13L, WDR76, IQGAP2, ZNF367, ARHGAP11A, CPSF6, TOP2B, CCDC14, BAZ1B, SMC2, PLK4, ANP32A, MSI2, SEPTIN6, NUP210, FLT3, H2AC8, PAICS, BMP2K, UHMK1, SUZ12, PTPN11, ZC3H11A, SACS
